Organism: Caenorhabditis elegans
Source: Alliance of Genome Resources disease annotations
Evidence codes: IEA electronic annotation

Associated genes (2):
- anoh-1 (Anoctamin): implicated via orthology, IEA based on ANO5 (Hsa)
- cav-1 (Caveolin;Caveolin-1): implicated via orthology, IEA based on CAV3 (Hsa)

Disease: isolated elevated serum creatine phosphokinase levels
An inherited metabolic disorder characterized by elevated serum creatine kinase levels in the absence of muscle weakness or other symptoms that has material basis in in some cases in heterozygous mutation in the CAV3 gene on chromosome 3p25.3.
Identifier: DOID:0111338
Synonyms: CPK, ELEVATED SERUM; Creatine Phosphokinase, Elevated Serum; idiopathic hyperCKemia; isolated hyperCKemia
Parent terms: is a autosomal dominant disease; is a inherited metabolic disorder
